Organism: Homo sapiens
Source: Harmonizome dataset PFOCR Pathway Figure Associations 2024
Set type: pathway
Association: protein-pathway associations extracted from figures in published literature
Measurement: association by literature curation

Genes (12):
CD28, CD4, CDC42, FYN, GRB2, IL2, LAT, LCK, ORAI1, ORAI2, ORAI3, STIM1

Gene set: PMC2774854__F1
Schematic overview about TCR-dependent signalling pathways (Pathway Figure Optical Character Recognition, )
Study: PMC2774854
Link: https://pfocr.wikipathways.org/figures/PMC2774854__F1.html
